# rna polymerase ii transcription cofactor activity

Organism: Homo sapiens
Source: Harmonizome dataset GO Molecular Function Annotations 2015
Set type: molecular function

Interacting selectively and non-covalently with an RNA polymerase II (RNAP II) regulatory transcription factor and also with the RNAP II basal transcription machinery in order to modulate transcription. Cofactors generally do not bind DNA, but rather mediate protein-protein interactions between regulatory transcription factors and the basal RNAP II transcription machinery. (Gene Ontology, GO_0001104)

Genes (78):
ANKRD1 BEND6 CITED2 CNOT2 CREBBP CTBP1 ELANE FOXH1 HDAC1 HDGF HEYL HIPK2 ISL1 JADE1 MED1 MED10 MED11 MED12 MED12L MED13 MED13L MED14 MED15 MED17 MED18
MED19 MED20 MED22 MED24 MED26 MED30 MED31 MED4 MED6 MED7 MED8 MED9 MEF2A N4BP2L2 NCOA1 NEUROD1 NKX2-5 OLIG3 PHF12 PITX2 POU1F1 POU3F1 POU3F2 PPARGC1A PPARGC1B
PPRC1 RBBP8 SIN3A SIN3B SMARCA2 SMARCA4 SOX11 SOX12 SOX3 SOX4 TBX15 TBX18 TBX20 TCERG1 TCP10L TDG TFAP2A TFAP2B THRAP3 TLE1 TP53BP1 TRERF1 URI1 UXT WBP2
WWOX ZFPM2 ZMYND8

Link: http://amigo.geneontology.org/amigo/term/GO:0001104
